# 18769717-Table4

Organism: Homo sapiens
Source: Harmonizome dataset GeneSigDB Published Gene Signatures
Set type: PubMedID
Association: gene-PubMedID associations by PubMedID of publication reporting gene signature
Measurement: association by data aggregation

Genes (7):
- SOD2 (superoxide dismutase 2)
- ATF1 (activating transcription factor 1)
- PRNP (prion protein (Kanno blood group))
- NFKBIB (NFKB inhibitor beta)
- SRXN1 (sulfiredoxin 1)
- ALS2 (alsin Rho guanine nucleotide exchange factor ALS2)
- PPP1R15B (protein phosphatase 1 regulatory subunit 15B)

Study: PMID:18769717
Link: http://genesigdb.org/genesigdb/signaturedetail.jsp?signatureId=18769717-Table4
